neutral sphingomyelin phosphodiesterase activity
Gallus gallus, Gene Ontology annotations

Catalysis of the reaction: H2O + sphingomyelin = ceramide + choline phosphate + H+ in a neutral environment.

Identifier: GO:0061751
Synonyms: neutral SMase; neutral sphingomyelinase
Parent terms: is a sphingomyelin phosphodiesterase activity
Aspect: molecular function
Evidence codes: IEA electronic annotation

Genes annotated directly (1):
- SMPD3 (sphingomyelin phosphodiesterase 3): enables, IEA
